Compounds and their targets, DrugCentral
Organism: Bacillus clausii

clavulanic acid: Beta-lactamase (bcl1; pIC50 7.07; enzyme)
sulbactam: Beta-lactamase (bcl1; pIC50 7.12; enzyme)
tazobactam: Beta-lactamase (bcl1; pIC50 8.4; enzyme)
